Organism: Macaca mulatta
Source: Gene Ontology annotations
Aspect: cellular component
Evidence codes: IBA biological aspect of ancestor; IEA electronic annotation

Genes annotated directly (7):
- AFTPH (aftiphilin): located in, IEA | is active in, IBA
- ARFIP1 (ADP ribosylation factor interacting protein 1): located in, IEA | is active in, IBA
- ATP7A (ATPase copper transporting alpha): located in, IEA | is active in, IEA
- CD2AP (CD2 associated protein): is active in, IEA
- MYO1B (myosin IB): colocalizes with, IEA
- SCAMP5 (secretory carrier membrane protein 5): located in, IEA | is active in, IBA
- STING1 (stimulator of interferon response cGAMP interactor 1): is active in, IEA

Genes annotated directly: located in, IEA (82):
- SLC30A6 (solute carrier family 30 member 6)
- CLVS1 (clavesin 1)
- RAB11FIP3 (RAB11 family interacting protein 3)
- KIAA0319L (KIAA0319 like)
- NSG1 (neuronal vesicle trafficking associated 1)
- PLEKHA3 (pleckstrin homology domain containing A3)
- TTPAL (alpha tocopherol transfer protein like)
- LOC697670 (endosome/lysosome-associated apoptosis and autophagy regulator 1)
- NDST1 (N-deacetylase and N-sulfotransferase 1)
- SNX1 (sorting nexin 1)
- GGA1 (golgi associated, gamma adaptin ear containing, ARF binding protein 1)
- GGA3 (golgi associated, gamma adaptin ear containing, ARF binding protein 3)
- ATP9B (ATPase phospholipid transporting 9B (putative))
- SLC30A7 (solute carrier family 30 member 7)
- PLEKHA8 (pleckstrin homology domain containing A8)
- ATG9A (autophagy related 9A)
- FCMR (Fc mu receptor)
- GOPC (golgi associated PDZ and coiled-coil motif containing)
- PI4K2A (phosphatidylinositol 4-kinase type 2 alpha)
- ZDHHC23 (zinc finger DHHC-type palmitoyltransferase 23)
- ATP2C2 (ATPase secretory pathway Ca2+ transporting 2)
- LRBA (LPS responsive beige-like anchor protein)
- GOLPH3L (golgi phosphoprotein 3 like)
- FUT9 (fucosyltransferase 9)
- MMP24 (matrix metallopeptidase 24)
- BPNT2 (3'(2'), 5'-bisphosphate nucleotidase 2)
- GOLGA1 (golgin A1)
- STX10 (syntaxin 10)
- OSBPL9 (oxysterol binding protein like 9)
- BECN1 (beclin 1)
- ARF6 (ADP ribosylation factor 6)
- CPTP (ceramide-1-phosphate transfer protein)
- AP1S1 (adaptor related protein complex 1 subunit sigma 1)
- ATP7B (ATPase copper transporting beta)
- CLIP3 (CAP-Gly domain containing linker protein 3)
- VAMP5 (vesicle associated membrane protein 5)
- MYO6 (myosin VI)
- SLC24A5 (solute carrier family 24 member 5)
- VAMP7 (vesicle associated membrane protein 7)
- ROS1 (ROS proto-oncogene 1, receptor tyrosine kinase)
- CHST2 (carbohydrate sulfotransferase 2)
- AP4E1 (adaptor related protein complex 4 subunit epsilon 1)
- SCYL2 (SCY1 like pseudokinase 2)
- STX11 (syntaxin 11)
- SORL1 (sortilin related receptor 1)
- FURIN (furin, paired basic amino acid cleaving enzyme)
- AP4M1 (adaptor related protein complex 4 subunit mu 1)
- SLC39A9 (solute carrier family 39 member 9)
- RAB14 (RAB14, member RAS oncogene family)
- VAMP4 (vesicle associated membrane protein 4)
- VPS53 (VPS53 subunit of GARP complex)
- YIPF2 (Yip1 domain family member 2)
- PCSK7 (proprotein convertase subtilisin/kexin type 7)
- HOGA1 (4-hydroxy-2-oxoglutarate aldolase 1)
- AP1M1 (adaptor related protein complex 1 subunit mu 1)
- BIRC6 (baculoviral IAP repeat containing 6)
- PLD4 (phospholipase D family member 4)
- AQP2 (aquaporin 2)
- LOC694289
- RAB11A (RAB11A, member RAS oncogene family)
- AP1M2 (adaptor related protein complex 1 subunit mu 2)
- SEC22B (SEC22 homolog B, vesicle trafficking protein)
- ATP9A (ATPase phospholipid transporting 9A (putative))
- OSBPL11 (oxysterol binding protein like 11)
- GOLPH3 (golgi phosphoprotein 3)
- BOK (BCL2 family apoptosis regulator BOK)
- ST3GAL1 (ST3 beta-galactoside alpha-2,3-sialyltransferase 1)
- PTGFRN (prostaglandin F2 receptor inhibitor)
- ATP2C1 (ATPase secretory pathway Ca2+ transporting 1)
- SYNRG (synergin gamma)
- NDC1 (NDC1 transmembrane nucleoporin)
- PLPP3 (phospholipid phosphatase 3)
- RAB43 (RAB43, member RAS oncogene family)
- YIPF1 (Yip1 domain family member 1)
- SLC30A5 (solute carrier family 30 member 5)
- GGA2 (golgi associated, gamma adaptin ear containing, ARF binding protein 2)
- AP1S3 (adaptor related protein complex 1 subunit sigma 3)
- BAIAP3 (BAI1 associated protein 3)
- LGR5 (leucine rich repeat containing G protein-coupled receptor 5)
- TMEM165 (transmembrane protein 165)
- CLVS2 (clavesin 2)
- AP4B1 (adaptor related protein complex 4 subunit beta 1)

Genes annotated directly: is active in, IBA (6):
- PICK1 (protein interacting with PRKCA 1)
- SCAMP3 (secretory carrier membrane protein 3)
- SCAMP4 (secretory carrier membrane protein 4)
- SCAMP1 (secretory carrier membrane protein 1)
- SLC66A2 (solute carrier family 66 member 2)
- SCAMP2 (secretory carrier membrane protein 2)

Genes annotated directly: is active in, IBA | located in, IEA (9):
- ARFIP2 (ADP ribosylation factor interacting protein 2)
- ASAP1 (ArfGAP with SH3 domain, ankyrin repeat and PH domain 1)
- CABP7 (calcium binding protein 7)
- CALN1 (calneuron 1)
- CLBA1 (clathrin binding box of aftiphilin containing 1)
- RAB31 (RAB31, member RAS oncogene family)
- SLC9A8 (solute carrier family 9 member A8)
- TEPSIN (TEPSIN adaptor related protein complex 4 accessory protein)
- TMEM79 (transmembrane protein 79)

Further genes annotated to more specific terms (3):
ARF1 CERK PI4KB

GO term: trans-Golgi network membrane
The lipid bilayer surrounding any of the compartments that make up the trans-Golgi network.
Identifier: GO:0032588
Synonyms: trans Golgi network membrane
Parent terms: is a organelle membrane; part of trans-Golgi network
Child terms with annotated genes: cytoplasmic side of trans-Golgi network membrane (3)
